Gene list: hsa-miR-4261
Species: Homo sapiens
Database: Harmonizome dataset TargetScan Predicted Nonconserved microRNA Targets
Link: http://www.targetscan.org/cgi-bin/targetscan/vert_70/targetscan.cgi?mirg=hsa-miR-4261
Set type: microRNA
Association: target gene-microRNA associations predicted using nonconserved miRNA seed sequences
Measurement: association by computational motif search

Genes (532):
ITPA SLC39A3 ZBBX SLTM SPCS1 TMEM187 KRT28 TAF7 ZNF789 CPQ FTH1 ZNF425 AMD1 APOBEC3B ABRA MMGT1 ANKRD12 APOBEC3A GALNT14 MISO1 SLC30A5 RASSF3 VGLL3 SNTN TMX4
STK11IP CEP162 QRFPR LACTB ZC3H8 PRXL2A VPS4B TRANK1 R3HCC1L ANGPT1 CAP2 ANAPC1 HTR4 RAB3IP SFTPB USP48 TRIM42 SYBU GFM1 RASSF5 KDSR USP45 MGST2 VCPIP1 EBAG9
ARL4C MYLIP CNR1 CCDC32 ESCO2 RFC3 DSG2 EVI2B NR2E3 FCGR2B GRIK1 FAM153B NPTN CBX3 ADAR NAA20 KRTAP4-9 KAT2B TOMM22 ERAP2 EPB41L4A IL22 FBXL5 WDR20 CMKLR2
KRTAP1-5 JRKL MAP3K14 C10orf53 ADGRD1 PDE3A TXNL1 IL26 UBE2W ZMYM5 REG1A MATR3 FMN1 AIG1 EHMT1 RNF4 KRTAP4-11 BAG2 CNNM3 SMIM29 ARL5A PRUNE2 GNG4 GPC6 SERPIND1
CMTM2 SUGP2 TPK1 TET1 SLC25A46 RDH10 CEP164 NMD3 TMPRSS11BNL CBLN2 MRPS7 SSX7 ANKRD16 HMGA2 PTPRM NUTM2D PCDH7 OSBPL5 RNFT1 SLCO1B1 CYP2C18 GRIN2B PNPLA4 FBXO22 BUB3
PLIN2 IDH1 ZDHHC17 FUCA2 SLC4A8 SEPTIN8 PLPP6 MED28 GPRC6A SSX1 CMC4 PLA2R1 STAMBPL1 ACKR3 CADPS2 CDA FUT9 RCBTB1 TNC MEIOC RABL2A SPICE1 RAG1 VOPP1 GABRA5
HRCT1 SLC10A2 EFCAB5 ZNF502 PTGER3 PCDH11X RAD51 RAB2A MCAM SHPRH HOOK1 PCDH11Y MGMT KLRF1 YWHAE BBS10 APOOL TGOLN2 CNPY1 RBMXL2 TMEM94 FYCO1 ZNF229 MAU2 DIXDC1
MPEG1 TP53TG3B FAM221A ERMP1 ASB13 OSBPL2 SHC1 AKAP10 EIF2AK2 SPON2 SAMD7 TP53TG3C UGT2A1 ULBP2 PLCB4 EEIG2 ARL14 UGT2A2 KLHL30 NAAA SKA1 MS4A3 ASPHD2 CDH19 SLC16A10
FAM161A PMM2 IL23R ZNF18 TBC1D3B USP15 TBC1D3C TBC1D3F WASHC4 EIF5A2 BTN2A2 POLE3 ZNF540 GTPBP4 SOAT1 CCND1 CP INTS7 BCHE NCKAP5 GABARAPL2 ABCB5 EPG5 LOC643802 ZIK1
INSYN2A ZNHIT6 RABL2B PIGM REXO2 BEND2 TLE1 PEX10 PCLO SKP1 LEPR SYCE1 ADSS2 PAQR5 SHTN1 RTCB ADPRHL1 PLPPR5 VIP KIN RNPC3 G3BP2 EML4 HGSNAT RIN1
DLD C6orf15 LEMD2 TRIM9 GAS2L2 VXN NFYC RHPN2 EEF1A1 MTX2 FAM135B CTSE MOBP PER2 CHRNA3 FGG C3orf62 TRIM44 FAR2 CPXCR1 THEMIS PSME4 IL12B TXNDC15 CCDC144A
STAU2 ALKAL1 KDM3B TBL1XR1 ACAD8 GARIN1A WRAP73 KCNH8 ITPR2 B3GNT3 PTGS2 CFTR MTFR2 RBPMS PHF8 GSTM4 ALG6 SMYD2 ZNF396 KCNJ15 ELMO1 TMEM144 USP38 SP100 ZBTB41
PTPRK KMT2C FUBP1 NEMP1 SRR SBSPON AQR TAF2 OFD1 CYP2J2 BMAL1 CYB5A GOPC PHYHIPL RIOX1 TBC1D3 DPPA4 STX5 DDX41 ACTR6 SAMD12 ARID5B ERICH3 CHAMP1 TBC1D3H
GALNT1 SYK TPH2 SLC1A4 KBTBD8 TIMCC UBE2QL1 UGT1A9 UGT1A8 UGT1A6 UGT1A7 UGT1A5 UGT1A1 UGT1A3 SLFN11 GJA3 UGT1A10 UGT1A4 CCDC62 SIAH1 RNF8 TFDP1 IKBKG SLC66A3 NDUFAF5
SERPINB5 VTCN1 MCC NFIA FZD6 CFAP58 VPS36 HSPE1 KRTAP4-6 TMSB15B MSANTD1 MS4A1 STEAP4 FCRL2 CDC42EP4 ADGRF5 TOR1A NHERF1 MRPL43 GOLPH3L RAB33B MPHOSPH8 HPSE2 RELCH TMEM161B
TULP3 PYGB A1CF MCIDAS STXBP3 C10orf67 DACT2 SMAD1 PRH2 ELF4 MTO1 HDAC9 ABCA10 TULP4 AARSD1 RND3 RFPL1 RNLS DCAF7 HTR1E DIPK2B CELSR3 PSMA2 HSDL1 TAF12
THRAP3 TCAIM TBC1D32 ALDH1B1 BCL2L14 AGMO PRRC2B DBF4 GOSR1 MRE11 ZNF658 GABRA6 ANKRD36B FANCA WNK3 TPCN1 GRIA2 ZNF750 NETO2 ZNF552 GPR12 RFPL3 C11orf58 ZDHHC7 RNF115
TMTC1 USP4 GABRA1 FBXO40 RIPOR2 XKRX TMF1 CCDC125 ETFA METTL25B ATP6V0A1 MED13L TLL1 ABHD15 PCDH19 TMSB15A NLGN4Y GDPD4 CREG1 POGLUT1 KIF3A RRP8 RTL4 TMPRSS3 SRGAP3
FANCM ELF3 CPN2 GORAB CTDSPL2 ARMC8 PGAP4 PRLR PLS1 SLC35E2A ZNF407 HOMEZ DNAJB9 RBM18 INVS SHC3 CLASP2 ALK RFPL2 MBTPS2 SFMBT2 ZNF587B STX3 DCP1B IFT80
HMX2 UBASH3A UTP25 SOWAHA CACNA1G CDC42SE1 METTL4 RAB4A CAPN13 CHST1 TMEM92 DDX43 CSF2RB TMEM268 RNF2 C1S FBXO34 STARD3NL AGA SERP1 GPRIN3 HMGN1 MAGEA8 CCDC142 ZNF814
EPB41L5 FAM13A PNMA2 MAGEA5P TLR4 TOM1L2 COL23A1 PPP2R1B CCDC68 AGAP2 NDRG4 DMKN DIDO1 LOC100533997 TBC1D12 TMEM156 IL10RA SYTL4 FXN CALB1 TMEM98 ABHD14B SLC5A7 MAP4 EPHB4
WEE2 BCL2L2-PABPN1 LURAP1L PABPN1 RNMT ZNF440 PRKAG2
